alpha-ketoglutarate transport (GO:0015742)
Mus musculus, miEAA, GO Annotations indirect mature

microRNAs (1):
- mmu-let-7b-5p
